Set: inner CP in frontal polar cortex
Species: Homo sapiens
Database: Harmonizome dataset Allen Brain Atlas Prenatal Human Brain Tissue Gene Expression Profiles
Set type: tissue
Association: gene-tissue associations by differential expression of gene across tissues
Measurement: gene expression by microarray

High expression (728):
SH2D4B OR1A1 FUT2 ARHGAP15 LOC401357 MTMR14 UNKL PART1 TBP ISG20L2 MICU1 CLPSL1 SOSTDC1 TOX MROH2A MIPEP RND1 ANO4 TMEM239 ZNF445 GABRA4 CDK5RAP1 INTS12 RNF214 MRM1
BAAT ANKMY2 BRD9 ATP6V1E1 GFRA2 TTC9C SUPT20H EHBP1 PACSIN2 TADA2A EIF2B2 FAM32A GANC NMRAL1 PCDHB7 SUGP2 PPT2 CACNG7 TXNDC2 LINC01061 LDB1 NPY1R CTNNBL1 BAIAP2 ANAPC5
ACKR2 IL12RB2 KLHL14 ZNF749 ZNF506 LDB2 FFAR3 SPMIP9 LYPLA2 NCOR1 OR1F1 MED19 MRPL44 MED13L TNR SOCS7 INO80B C17orf58 CXXC4 NCOR1P1 NDUFS2 SLN ACTL9 HLA-DOB CRK
ZNF418 NFIL3 ZNF30 HOXA9 FAM217B TIGD3 COLEC10 MTRR ZNF836 CCDC137 PCDH11X PPME1 FMNL2 STRADA ARIH2 TM6SF1 SEPHS2 MYT1L ARFGEF1 CNIH3 TCF21 RXYLT1 CABYR CD2 OR6T1
TET2 RMC1 MARK3 C1QTNF9 KAT14 LOC100133150 PARP2 UCK1 SLITRK5 LSG1 WBP11P1 MAD2L1BP HECTD3 PIP4K2A KYAT1 SUPV3L1 TARS2 MRPL4 STK35 DPYSL2 CARS1 ENTPD5 NHSL1 PCID2 MRPS2
ATF7IP EFCAB6 TTLL1 SWT1 TMEM62 MED9 LMO4 AKAP7 PGS1 PSME3 KLC4 ADCY8 MAPK14 SLC38A7 SNAI2 GFOD2 NEDD9 CDRT4 TMEM43 AKNAD1 LOC401127 MSL3 PMPCA LOC643923 CSRP2
TRPC4AP USP34 MIIP ARPC3P3 PRPSAP2 PODXL2 ELL2 KYNU ELMO1 SIAH3 RPRM PTPRD ZSCAN9 PNO1 ACAP3 LINC00305 C9orf78 NDUFA10 DNAJC17 MYD88 AIMP2 AZIN1 MSTO1 SGCG LPAR2
TBX21 GPR161 SYNDIG1 IDH3B PRSS23 MAMLD1 OR2T1 PES1 TSPO2 AACS LOC157562 AKR1E2 GRIP1 TSG101 NOL4L GOLGA5 SHTN1 DDX56 FSCN1 GLRA2 PINX1 AKR1C3 CRAMP1 M6PR LOC148709
WDR46 SPSB3 VPS72 RHPN2 PSMD2 DRC4 AKAP8L TTC4 C20orf203 FLJ30901 AKR1C1 NAV2 TSPAN14 AMDHD2 CBX3P2 CORO1B TRPC5OS MRTFA GPR84 EDC3 OR1F2P CRIPAK PDAP1 UCN3 SH3BP5L
ZNF202 USP5 ACTL6B GREM2 MOCS3 RAB2B AURKC UIMC1 PRCC TG METTL2A CIAPIN1 FAM225B CLDN20 PKD1P1 ARFGAP2 CAVIN4 MTCL2 ZNF622 GTPBP2 XKR7 EIF4ENIF1 MOGS SEC61A2 CTAG2
VSTM2L JAKMIP2 DAZAP2 FER GGA2 SNX32 SOS1 PPP1R14C TAGLN3 GALNT8 TRIM3 ZNF174 IQSEC3P3 ZNF142 PPA2 GTF3C5 ERAL1 METTL9 ATXN7L1 ARHGDIA MBD5 MLLT11 CSNK1A1P1 UVRAG NFS1
NAP1L4 HINFP C1QTNF8 NKPD1 DYNC1I1 KDM1A POU2AF2 ZBTB22 PPP3CC ANAPC7 NOC4L USP10 NFKBIE HCG27 U2AF2 HDAC2 ASB8 NUP88 LOC649305 QDPR ALKBH1 DDX41 SCYL2 CNOT9 SNUPN
PRRG3 RAB4B WWC1 TRAFD1 KLHDC4 PSMA8 GDAP2 SRRM4 LINC02145 AHSA1 LOC100130357 RDH13 DOHH LMBR1L ADAMTS9 GPR19 EIF2A SEPTIN7P2 TMEM203 SCAND2P TGM5 CAP2 HHIPL2 NEU1 LOC100287590
ADH1A ADAMTS14 SDHA ZNF408 WDR48 MPV17L2 SEMA3E TSHZ3 STRADB SF3A3 MEN1 GAS6 MCU MTPAP NKAIN2 CUL1 NOB1 REPS1 TMEM69 ADAMTSL3 TUBBP6 PPP2R2D PIK3CD POPDC3 VPS52
CLPTM1 KBTBD4 BLOC1S4 SRSF2 DAP3 LRRFIP2 KRT24 NSUN6 HSD17B7 CYB5B ARMCX1 LOC100129616 KAT5 LOC283788 TTLL9 TBC1D10A PSME3IP1 UBA3 OR13F1 CHST12 EIF2B1 HMG20A NDRG1 LOC100129321 OR5P2
RNF25 ZNF19 KCNG4 PCIF1 EXOC4 CIBAR1 TMEM200C GTF2B CLDN1 OR12D3 ELOVL2 DEPDC5 EFNA3 PATL2 LINC01102 LINC00479 RUNX1T1 SIRAL1 VIPAS39 OR5T3 WASH2P TRIM26 OVCH2 UXS1 VAPB
RXFP1 LOC100286895 RABL2A ARPC5 ZNF552 INTS10 INTS15 FRA10AC1 BZW2 TGM6 BRME1 AGO4 FAM131B GPR176 GDPD1 ALKBH8 RTCA GEMIN8 LYPLA2P1 MTMR9LP MEAK7 SH3GL3 EPN1 DBR1 ME3
SEC24C CFAP20 GUCY1A2 PSCA LOC642661 SMPX PPP2R5D FZD4 RCAN1 CIBAR1P2 BECN1 PLRG1 ZNF703 FXR2 LOC145783 EML1 TCP11L1 CYTH2 ATG4B ZNF727 AAR2 RBM45 SLC5A8 MTERF1 IFT81
MRPL49 VPS33B DHRS1 MARCKSL1 GART SLC35D4 LCE3D RNASEH1 SNAPC2 ANKZF1 RBM3 PCDHB6 UQCRC2 NAA40 CDKN2A-AS1 WHRN PPHLN1 ACTR1A KRT17 FKBPL CFHR1 SAP30BP NAGPA COTL1 CSRNP3
KRTAP21-1 CCDC40 CDC123 EXTL3 KLHL18 DGUOK ITGA10 UCKL1 LINC00421 JUP TMEM121B SEMA4B GORASP2 DMRT1 CCR10 CAPN1 MDGA1 CPNE8 DOLPP1 COG5 DOP1B OXA1L SMS XRCC5 KTI12
PREP ERICH1 EIF2B5 QTRT1 PLEKHA3 VPS8 COPG1 OTOA FOXRED1 EMD RPL4 PSMB3 RXRB RASGEF1C KRT33B ZNF428 IWS1 ZAR1 AFF3 VPS16 PIGU CSRP1 CXXC1 FNDC11 TBCC
LOC645181 LINC00470 OGFOD1 LINC01098 OR5A2 YPEL4 NIPSNAP1 TGM3 COQ6 ZMYND19 LOC440084 ATN1 PSMD13 FBN3 PWP2 MFHAS1 ZFP91 UBE2Q1 PMM1 PYM1 ATP5F1A YJU2B SPRR2D ZC3H14 ZNF623
PWP1 SLC1A1 VTA1 FRMD4B GPR21 HAUS7 WDR45 INSL5 FLAD1 TRAP1 SERINC3 NEUROD6 MRPS34 ZNF589 GLI4 PRUNE1 ZNF383 TRIM36 FEZF2 CASP12 DCTPP1 OCIAD1 RBM48 STK32B GMEB1
XRCC3 TMED9 ZNF767P COQ4 EPM2A UBE2L6 DLG2 GPRC5D PPID THAP7 DTX3 ZNF777 IREB2 INTS11 MRM3 KCNG3 FAM193A CALM1 DUSP4 REXO4 PCED1A GPR156 ANKRD31 STX12 CORO1A
POLR1C KCNQ3 CARM1 PBX1 LOC100288570 GML POGK HIPK1 BPHL PPP1R1B TMEM50A TRIR GRB2 BACH2 BCS1L GTF2E2 KLC2 ALKBH4 VLDLR CHSY3 AP3M1 FGF12 PRR27 LINC01556 ARSK
RPH3AL NUP42 TMEM63C TBCCD1 ACTR3BP2 CLEC10A TNPO3 ECD COCH CTTN ACIN1 MAST1 ZBTB49 NECTIN3 BZW1 SLC35F2 CXCL17 BCAR1 CAP1 SETDB1 ZNF566 RNF34 ST7 SSBP2 TAS2R1
NARS1 KAT8 ACD DPP3 SEPTIN3 ADCY3 TRIP4 PDK2 SETMAR CEBPE NOP16 BNIP1 LILRA4 KCNV1 NEBL KARS1 GNAO1 EXT1 TRUB2 TAS2R14 POLR3C NT5C2 TMEM108 ACTR3B NTMT1
PPIEL CNPPD1 CACNA2D1 HS3ST2 TADA2B BEND5 LOC100418883 C1QBP GPS1 H2BW2 PTX4 TRMT61A KPNA3 KRT33A ACP2 MCOLN1 PRPSAP1 FNDC1 TCTN2 HECW1 TCN1 BAZ1B CRYGS TMED6 RCVRN
LINC01011 ZCCHC8 TBC1D26 PPP1CA NCK2 POU5F2 NADK IER5L MCCC1 PAFAH1B3 NPY5R TAF7 HHIPL1 RNF5 DGAT2L6 CNTD1 IDI2 NUCB1 ZNF8 UNC119 MRPS27 POLL DCAF15 LOC393078 STX5
GAREM1 GALNS THEMIS2

Low expression (489):
RBBP8, STAT6, NIBAN1, PPP1R3B, CREB3L2, IFI27L1, TST, CLEC2B, TYMSOS, TRPS1, LOC729305, ARL4A, CCDC191, GOLGA8EP, EFHD1, GRAMD1C, PWWP3B, MT1H, HSD17B4, TMEM18, MT2A, BTN2A2, CA13, ISG15, RNF144B,
HLA-DPB1, HRK, TYMP, HLA-DRA, CDC14A, CHRNG, SCPEP1, PURA, MT1X, PLSCR1, HERC2P4, GSTZ1, TP53TG1, APOC1, STARD13, UQCRB, MT1L, PAG1, UQCRBP1, COLEC11, WARS2, MRPL57, PIR, PDGFB, CLEC18B,
ANAPC16, CEP83, IFI27L2, HYKK, MT1E, ITPRID2, FAM120A, LINC00597, CENPU, HCLS1, BCKDHB, FGFR1OP2, ACOT13, SLC25A37, LPAR4, PDGFRB, LATS2, SFMBT1, DNAJC24, LXN, HBG2, RHBDF2, CCT6B, TMEM126B, SMAD6,
BMS1, LYSMD3, CASP7, CATSPER2P1, MUC16, LUM, RASSF8, TBX2, ICAM3, ABCB6, NINJ1, MT1G, RAD54L, PGM2, OGDH, SSPN, TMTC3, PRMT9, ATP9B, IMMP1L, ANXA3, ALAS2, FOS, SLC12A7, DPM3,
TNFRSF14, ARHGAP42, LAMB2, VPS13A, HEYL, TBC1D8B, ADD3, ANXA4, C3orf36, GPRASP3, ZNHIT6, APOE, EMCN, EMILIN2, TMT1A, SELENBP1, NUPR1, CREM, MX1, OPLAH, CTNNB1, LRR1, GPR146, PSKH1, VMA21,
LAMTOR5, CKS1BP6, SLC7A7, SNTA1, FAM185A, UBD, ADGRE5, TMEM164, PARD3B, SLFN11, PBXIP1, MT1B, LAT, EGR1, NPTX2, HBM, SLC2A4RG, SPARC, HBG1, IFI27, CTSH, NID2, CCDC88B, ACSS1, TTC7A,
NDUFA6, NPHP3, CEBPA, BEND7, EML4, ZDHHC12, HBB, CCDC25, NDUFB2, HBZ, ELF4, DLG1, ADGRF5, HPGD, HMCN1, FOXL1, PDGFRL, TC2N, PIGP, SIX3, FILIP1, DTWD2, MYOF, LOC100272217, MYO1F,
PDLIM5, ARHGAP18, OLFML2A, CNN2, TANC1, PLEKHH3, PLOD2, EMP3, RMDN2, RPGR, TMEM243, HAVCR2, SIX4, SNX13, SGCD, TIPE2, UTRN, CALML4, LPIN1, GALM, GXYLT1, ZBTB4, SNX24, PCGF5, TREM2,
AMY2A, TAP1, SLC44A3, NHERF1, EEPD1, NEDD4, DDX60L, ASIP, SUCLG2, RASGRP1, ZNRF2P1, B2M, GAL3ST1, GNA12, SEM1, KRT8, GNG11, CALU, MAGT1, ECE2, TMEM141, LILRB4, NDST4, HBA2, AXL,
HSPA2, IFT74, KCNIP3, B3GNT9, HEY2, IFI44L, SLC2A5, EHD2, NPL, SOX9, PCLAF, ZFHX4, MERTK, BST2, AAMDC, COL3A1, ITM2B, LAPTM4B, LTBP1, TYMS, CCL3L1, MSH3, CUL5, LTBR, CRTAP,
GASK1B, IRF5, CCL3, DEXI, MLC1, SERTAD1, RGS3, CD300A, SPON2, EAF2, BIRC5, SIPA1, NPC2, VASP, GMFG, PHGDH, FYCO1, TNFRSF1A, RWDD3, SORD, ERAP2, BDH2, PAICS, PPP1R1C, FAM120C,
CD248, MIA, CEP83-DT, ZNF816, DEPP1, SPACDR, LOC100288367, SORCS3, CSAG4, MTSS2, DYNC2H1, EDNRA, ETFB, RHOJ, PAIP2B, BTG2, RHBDF1, ATP1A2, PLSCR4, RIT1, FOXO1, COL4A5, PSMD12, SLC1A2, PEG10,
SLC2A8, PRKCA, MEI1, LACTB2, TSC22D4, MSMP, DOCK11, SLC25A35, MYO7A, FAM107A, DEFB135, PPIC, TESC, ZNF518A, CD163, TNFSF12, GOLPH3L, RIGI, DPY19L2P2, PTAR1, GDF2, DBI, SOD3, LOC440895, SERTAD3,
MYOZ1, F2RL2, RAMP1, ALPL, IL17RA, NDUFA2, PLPP3, MFGE8, LILRP2, MCM3, CCDC102A, SLC12A8, RRM2, ZWINT, ITGAM, SFXN5, TEN1, PMFBP1, BNC2, CREBL2, CTDSP1, GOLIM4, PDK3, RWDD1, ECHDC2,
GSTP1, IQGAP2, TRPC6, ZNF618, CLTRN, JAG1, SLC1A3, COX16, TCFL5, ZCCHC24, IL6R, KIF4A, PDGFD, FAM162A, TTC29, EVI2A, GIMAP6, LOXL1, SDSL, CD55, PSMB10, TGIF2, CA12, KCNQ2, BUB1B,
RAPGEF6, TMEM254, SQOR, METRN, RGS18, COPZ2, DHRS3, PLCG2, TMEM100, SLITRK6, MAP7D3, CAMK2D, TBC1D15, LOC100129455, ANXA5, PPFIA1, SYK, DSE, MTFP1, IL6ST, RANBP2, ROBO3, IFIT2, FGD5, OVOS1P,
MPDZ, FYB1, PYGM, CYBB, MIPOL1, KDSR, ALOX5, TAGLN2, MYL6, MAP3K20, ELF1, NOP14-AS1, PLA2G4A, EPAS1, MTREX, DACH2, PDE5A, MBP, NR3C1, ALOX5AP, RAB13, FAM222A, GYG1, P2RX4, PYGL,
PYCARD, KCNE5, CCDC8, ADORA2B, PPBPP2, ECM1, LYRM2, VESTAR, EFCAB14, RRAS, FBLN5, MGP, SPRR4, NDUFA1, TLE1, SF3B4, NEXN, APBB1IP, HBA1, FREM2, HGFAC, INPP5D, C1orf54, DBH, COL1A1,
CD247, TMEM91, CMTM6, DNER, MRAP2, PPARD, EFNA4, STARD4, BBOX1, DEPDC1, VSIG1, DNAI3, TLL2, ELAVL1, USP18, QKI, PPARGC1A, CRNDE, HLA-DPA1, LINC00515, PGCKA1, GIMAP4, CALCB, NAA38, GPBP1L1,
CSRNP1, LILRA1, C14orf132, FAM162B, PTTG2, MGMT, COPS9, LGALS1, EBF1, ANXA7, UGT2A1, GPR108, RDH10, SPAG5
